PMC5846637 F7
Homo sapiens, Enrichr library PFOCR Pathways 2023

Study: PMC5846637
Set type: genes read from a pathway figure of a published paper
Resource: https://pfocr.wikipathways.org/

Genes (9):
APC, BAX, BID, CCND1, CP, DDR1, NGF, PTEN, XIAP
